Organism: Homo sapiens
Source: DISEASES (Jensen lab), knowledge channel; confidence from 1 to 5

Genes annotated directly: confidence 5, MedlinePlus (7):
- BMAL1 (basic helix-loop-helix ARNT like 1)
- CLOCK (clock circadian regulator)
- CRY2 (cryptochrome circadian regulator 2)
- HTR2A (5-hydroxytryptamine receptor 2A)
- NPAS2 (neuronal PAS domain protein 2)
- OPN4 (opsin 4)
- PER2 (period circadian regulator 2)

Term: depressive disorder
A mood disorder characterized by persistent sadness, emptiness, or irritability and decreased ability to function.
Identifier: DOID:1596
Synonyms: depression; depressive disorders; depressive neuroses; depressive neurosis; depressive syndrome; depressivity
Parent terms: is a mood disorder
Child terms with annotated genes: seasonal affective disorder (7)
